Organism: Homo sapiens
Source: Enrichr library Virus-Host PPI P-HIPSTer 2020
Set type: human proteins that interact, or are predicted to interact, with a virus or viral protein
Resource: http://phipster.org/

Genes (88):
AHCY AK7 ARHGEF4 ATM BDH1 BDH2 BLVRB BRCA1 CBR4 DCXR DECR1 DECR2 DHRS11 DHRS12 DHRS13 DHRS3 DHRS4 DHRS4L1 DHRS4L2 DHRS7 DHRS7B DHRS7C DHRS9 DHRSX ELAVL1
EP300 FAR1 FAR2 FASN FTSJ1 GALE GFUS GMDS GRB2 HDAC1 HPGD HSD11B1 HSD11B1L HSD17B1 HSD17B10 HSD17B12 HSD17B13 HSD17B2 HSD17B3 HSD17B6 HSD17B7 HSD17B8 HSD3B1 HSD3B2 HSD3B7
HSDL1 HSDL2 KDSR MAT2B NDUFA9 NMRAL1 NSDHL PAICS PCNA PECR PFAS PKM RDH10 RDH11 RDH12 RDH13 RDH14 RDH16 RDH5 RDH8 SCCPDH SDR16C5 SDR39U1 SDR42E1 SDR42E2
SDR9C7 SIRT1 SRC STAT1 STAT3 TARS1 TDH TGDS TK1 UBC UXS1 VCP WWOX

Gene set: Yaba-like disease virus 133L protein (gene: 133L)
